Cell type: Fibroblast, Thymus
Species: Homo sapiens
Database: CellMarker 2.0
Cell Ontology: CL:0000057
Papers: A cell atlas of human thymic development defines T cell repertoire formation. Science (New York, N.Y.) 2020 (PMID 32079746) | Novel Combination of Surface Markers for the Reliable and Comprehensive Identification of Human Thymic Epithelial Cells by Flow Cytometry: Quantitation and Transcriptional Characterization of Thymic Stroma in a Pediatric Cohort. Frontiers in immunology 2021 (PMID 34659232)
Tissue: Thymus
Condition: normal

Marker genes (9):
- ALDH1A2 (aldehyde dehydrogenase 1 family member A2): experiment (PMID 32079746)
- COLEC11 (collectin subfamily member 11): experiment (PMID 32079746)
- FAP (fibroblast activation protein alpha): experiment (PMID 34659232)
- FBN1 (fibrillin 1): experiment (PMID 32079746)
- GDF10 (growth differentiation factor 10): experiment (PMID 32079746)
- PDGFRA (platelet derived growth factor receptor alpha): experiment (PMID 32079746, 34659232)
- PI16 (peptidase inhibitor 16): experiment (PMID 32079746)
- S100A4 (S100 calcium binding protein A4): experiment (PMID 34659232)
- SEMA3D (semaphorin 3D): experiment (PMID 32079746)
